Organism: Danio rerio
Source: FishEnrichr library GO Molecular Function 2018
Set type: genes annotated to a Gene Ontology molecular function

Genes (46):
si:ch211-113j13 kcnj21 gria2a kcnj2a grin2cb kcnj11 gria3b grin2ab chrnd kcnj19b gria2b gria4a kcnj9 kcnj19a kcnj6 kcnj16a kcnj3a gria3a grik4 kcnj3b asic1a asic4a grin2aa kcnj15 kcnj8
kcnj12a kcnj13 grin1a grik5 grin2da kcnj1b asic1b kcnj2b kcnj14 grik1a kcnj12b gria4b kcnj5 LOC103909814 grik1b asic1c grin2bb grin1b kcnj11l kcnj10a kcnj1a

Gene set: ligand-gated cation channel activity (GO:0099094)
